SOX10 (SRY-box transcription factor 10)
Homo sapiens, ChEA3, ReMap ChIP-seq library

Content: genes near the strongest ChIP-seq peaks of the factor, merged over experiments

Putative targets (1451):
LINC02199 RNU6-26P MIR6090 LINC01762 SAMMSON RNA5SP101 RNA5SP76 MIR3686 SERPINE3 IGF2BP2-AS1 LINC00511 LINC02045 TRIO RNU6-211P LINC02046 LHFPL3-AS1 LINC01992 LINC01019 SUCLG1 ARHGAP32 LINC02060 MIR4714 OC90 DAB2 RN7SKP180
DNAJA4 SEPTIN7-DT MME LRRC8C-DT LRRC8C OR7C1 SEPTIN7 OR7A5 ARHGAP26-AS1 LINC01034 LINC00581 CCDC13-AS1 LINC01883 RN7SL726P MIR6818 OR7A10 RDH12 LINC02121 OSBPL9 SLC9C1 RNU6-1281P RDH11 DLGAP1-AS2 KAT2B DLGAP1-AS1
RN7SL369P EPS15 PSMB2 ANKRD44-IT1 SNORD3H CP MIR100 LHFPL3-AS2 IFI16 SOWAHA ART4 SEPTIN8 RNU6-113P LINC01549 CRACD LINC02358 RNF216-IT1 CARD14 FAM178B KIF23 SSH2 EFCAB5 GMPR LINC00297 LINC02240
TMEM229B PLEKHH1 TBC1D7 LINC00494 WWTR1-IT1 GRASLND RNF144A RN7SKP27 MIRLET7A2 TYMS CPB2 FCGR2A HDDC2 COLGALT2 TYMSOS CNGB3 RDUR PIR POMT2 GSTZ1 ANTXR1 LINC01626 TMCC2 SKIC8 ST3GAL6-AS1
CD99L2 MIR4755 RNU1-136P MIR4295 CYYR1-AS1 BFSP2-AS1 RN7SKP268 SNORD1A DSTYK RN7SL715P KCMF1 SNORA11B ANGPTL7 RNU7-119P SNORD1B GKN1 PLCH1-AS1 LINC00499 TGFBR1 ST3GAL6 PRDX1 LINC02026 GDPD5 RNU6-580P GXYLT2
RN7SKP52 SLC1A4 RN7SL810P FRMD5 PTP4A1 AOPEP STARD13-IT1 ENKUR RN7SL8P MSGN1 CALD1 SMC6 NCOA7-AS1 ST6GALNAC2 SNORD1C PHGDH KRCC1 MIR5693 LINC00882 DUBR PLP1 LINC02231 CNDP1 ZC3H7A SH2D1B
YEATS2 TM4SF1-AS1 TM4SF1 ERRFI1 MC3R FBXO9 SNHG16 EIF4A3 CYTH3 MIR8082 MYO16-AS1 RNY3P11 LINC02104 LINC00370 RNA5SP385 ZNF860 TRAF3IP2 SHQ1 TOMM7 ZFYVE16 FMNL2 PDZRN3-AS1 RN7SL792P PA2G4 HAS2-AS1
TRIM2 RNU6-548P LINC02551 LINC02257 LINC02474 SHROOM1 LINC02053 FNTB RNU6-883P WWTR1-AS1 MIR4780 SMYD1 CFLAR-AS1 RNU7-45P MBNL2 RPL41 CCN3 FOXP1-AS1 UBAC2-AS1 UBAC2 RN7SKP9 LINC01331 MYOZ2 PLD1 AMIGO2
ETV5-AS1 PCED1B LINC01017 HAS2 LINC02227 CRYGA CRYGB ANKRD44 EYA1 ZC3H10 MEGF10 RNU2-63P FAM53B-AS1 ESYT1 FSCB CHAF1B AKR1A1 KLHL6-AS1 GPAT4 PDZRN3 GPM6B GAS2L3 TM4SF20 PADI2 ERBB3
ANXA13 MIR548D2 GSTA4 ACSBG1 TTC3-AS1 RNU6-411P ZNF644 SLAMF1 KLHL6 GTF2F2 RN7SKP4 LINC01910 TMEM14EP PLEKHF2 ZFP36L1 PI15 LINC00844 LINC00472 LINC00309 CIMIP1 LINC02275 RNU7-30P FKBP1A MIR6869 LINC01303
CIT ASAP2 ITGAM RN7SL371P LINC00681 RNU6-537P CYGB SAMD15 RNU6-347P RNU7-6P NMNAT2 STARD13 LINC02344 RNU6-1019P MIR548AQ MIR30A TMED8 RNU6-5P FBXO32 MOCS2 MIR3161 CINP TECPR2 CTNNA1 KNOP1
PTPRJ-AS1 ANKS4B RPP14 HTD2 PXK STXBP5-AS1 STXBP5 SERPINH1 LINC00222 SPATS2L SNORA80A SLC23A2 TSEN15 RN7SL237P RPLP1 ETV1 CRYGC ZEB2 ZEB2-AS1 EYA3 NAALADL2 RNU4ATAC RN7SL76P CRYGN MIR3907
MGP INSIG2 SLC24A4 PIK3R4 RAP1GAP RNU6-251P CADM1 LINC02576 RNU4-80P LINC00427 MIR802 PI16 HCCAT5 SHLD1 LINC03122 FAM167A-AS1 TMPRSS5 NFIA-AS2 OARD1 SLC16A4 FCRLA LPL LINC00518 NWD1 LAMA4
RNU7-13P RNU6-1 RHOJ RN7SL50P COL9A1 LINC02119 LINC02215 CFLAR PACRG-AS3 B3GALT2 RNU6-219P SPTBN1 SLCO4A1-AS1 DCT LINC00862 LRRFIP2 H3C6 TMEM139 RNA5SP48 LINC02057 ABCC5-AS1 RN7SL309P LINC01888 FSBP ETV5
MIR611 MIR6124 OSBPL1A FRMD6-AS1 CNEP1R1 TMEM246-AS1 FEN1 MIR5689HG MIR6827 ZNF608 MIR6503 TMX4 MIR3116-1 TMEM258 RNU6-491P TBXAS1 ABCD3 CXCL8 RN7SKP272 LINC00052 LINC00398 RN7SKP232 RNU6-1079P SPMAP2L BTBD3
FADS2 LINC00486 SMCO3 C5orf15 MIR3119-2 LINC00973 ARHGAP18 PLCB4 LINC02379 DUSP16 TMIGD3 IQCK CFAP410 RNU7-130P PCAT1 RN7SL455P WIPI1 DNAAF9 ARRDC3-AS1 MIR572 BIN3 HPN-AS1 RNA5SP240 ATL1 RNU6-254P
OR1J4 PICALM CMC2 HIPK2 LINC01591 LNX1 RNA5SP527 LINC01905 MIR873 MMP8 RNU6-371P KIAA2013 TMEM128 CFAP161 MIR1302-6 MIR181A1HG RN7SL370P RN7SL864P VTI1B DCUN1D1 MTOR-AS1 MIR361 RNA5SP327 MIR658 ASB4
CTNND1 ZFHX3 KRTAP19-1 PLAT RNU6-522P SPP1 STARD13-AS MARCKSL1 ANP32B LRRTM2 RNU6-592P LINC02391 MIR3687-2 NANS INCENP RNU6-1261P GEMIN8 RN7SKP243 QDPR RNU6-645P SNORA41B MIR181A2HG LINC02288 CIROZ PIRAT1
ZFAND2B RNU6-997P RN7SL653P MED9 KDM3A PMEL DTHD1 RNF150 HHATL ZNF697 MIR3648-2 VPS37B MIR574 DDIT4-AS1 RBMS3-AS2 RBM7 SLC45A2 METTL21C RNA5SP94 LINC01844 APOD PTAR1 RNA5SP497 MRPL35 LRATD2
UBB RN7SKP288 HHATL-AS1 MIR5006 ACSBG2 FAM114A1 RXYLT1 RNU6-810P NOCT MIR3685 LINC01964 KIAA1614-AS1 SCCPDH MRGPRX3 RAB5B CDH7 TECR LINC00351 RAB4B C11orf71 RAB4B-EGLN2 ZNF474 MIR9-2 LINC01354 MIR4255
PDE6A MMP2 CCDC200 IRF2BP2 MYEOV RNU6-37P LINC02157 RNU7-186P DUSP6 BANCR SNORA63D RNU6-10P TCFL5 MIA MIA-RAB4B SIRPA HNF4A LINC00622 SNX30 LDHAL6B HES1 RALY-AS1 ASB11 NDUFB7 MIR4636
RNA5SP201 OTUD7B MIR619 HPGD LINC01140 MIR4306 HBS1L FAM78B LRRC74A LINC01795 LIVAR RNU6-968P ANGEL1 CDK5RAP2 ARHGEF38 SLC2A9 CDK2 EML4 MIR2278 BSPRY ZNF197-AS1 OR5J2 ERICH6B LINC02374 LINC00479
NTMT2 RALY RN7SL397P LINC00327 NIN ARRDC3 DBI RN7SKP93 RNA5SP482 SELENOW MIR5092 MIR331 C2orf76 HMGCR ABCA10 RNA5SP276 SNHG26 GPR161 AFAP1L1 GPR31 IL23R UNC80 PDE4D MAPKAPK2 BCAS1
MIR4756 IRF4 ADGRG6 ATP5F1C RN7SL39P LINC00462 DDIT4 HRK LINC01890 DCPS ASXL1 IPO8 ZNF772 MIR5689 RNA5SP330 KIN RNU6-799P LINC01893 TRIT1 ASH2L SHC4 H2BC4 BTBD18 LINC00112 ASXL2
RNU6-1265P RNU6-97P LINC02278 HBP1 MIR3921 KIAA0087 FSTL4 RN7SL783P CPB2-AS1 RNA5SP308 RN7SL385P NUDT2 H2AC6 ZC3H13 NUP54 GPRC5D ERVK3-1 PALMD WDR31 KRTAP19-2 RGS20 LINC02545 CELF2-AS2 CALU ACP7
FREM2-AS1 MIR659 LAMC2 RPE NOP53-AS1 SCYL3 RNU6-145P MAP3K19 SLC3A1 INSC RNU6-123P GALNT15 FABP5 DNAJB1 MIR639 NOAZFP PICSAR RN7SL222P RN7SL180P FAXC MKRN1 USP54 LINC01173 CHN2 TMEM167B
LINC01619 CCR4 SRRD HPS4 C5orf22 MIR6076 DROSHA TREH LZTS1 HP1BP3 PTCH2 RNU6-157P LMOD3 MCHR1 BNC2-AS1 CEP85 LINC02099 ARMC12 HCK PDXP RN7SL472P ITGA6 LINC02902 PLOD1 MIR3917
RDX LINC01820 C12orf76 RN7SL418P LINC00589 ZBTB3 CSE1L ZBTB20-AS5 MIR3134 RNA5SP40 GATAD2B SPMIP4 RHOQ PRICKLE2-AS2 GOLGA7B-DT PLEKHB1 IMMT RNU6-1081P EIF3L CSE1L-DT RWDD3 LINC01412 LINC00520 ADAMTS17 TCF4-AS1
AKIRIN1 UGT2B7 RNU6-958P STMN1 GBP7 ABLIM1 INPP5F RNA5SP256 ANKRD35 OR1N1 ARHGEF11 TIMP3 TSKU SNCA-AS1 SLC31A1 NID1 GOLGA7B H2AC8 TM4SF18 TMEM123 IP6K2 NHLRC1 ZNF566 TACC1 MRPL22
ANKRD54 ZCCHC10 LINC01840 PRP4K FKBP15 SOS1-IT1 PRKCE BMF-AS1 PPP1R3B MVB12B ARHGAP31-AS1 LINC02313 PI4K2A SDCBP ATP6V1E2 DSCR9 LINC02032 NRP2 ARHGEF3 SLC27A1 H2BC8 HIP1R SPARC HSPA6 MAP2K2
RNU6-1195P TRH NLGN1 LINC01564 GLDN SCARB2 PDHA1 RN7SL841P HAO2 BCL2A1 SNAI2 RNU7-41P OTUD3 LINC02322 FAM47E CLEC17A TCP10L2 HAO2-IT1 MIR320B1 RAB6B SSU72 RN7SKP170 GSN-AS1 KIRREL1-IT1 SORBS1
MIR6081 MIR3973 PDGFD NUDT9 RN7SKP29 LINC01909 C8orf48 PPP3CA ARHGAP35 RPH3A C1GALT1 MDH1 GSTM5 KYAT3 POU6F2-AS2 RBMXL1 MDGA1 PCBP1 SLC10A1 USP48 DRAIC MIR548AJ1 ADGRD1 PCBP1-AS1 GSTO1
GJB1 OR14I1 CPSF4L VCF1 MTNAP1 MIR653 PCCB ST6GAL1 DCAF8L2 CLRN2 ZBTB43 TAF13 MIR3130-2 PDLIM5 OR5AL1 MIR4694 CYB5R2 FXYD3 MIR4499 RNA5SP455 GPC5 FSTL1 TMPRSS7 STXBP1 LINC01926
TRNP1 SAMHD1 RNU6-201P LINC00332 TMEM135 AMOTL2 ZFP3 RELL1 PCYT1A RNU6-311P CRYGD RN7SL337P IGFL4 ARMC8 LINC02134 CEP97 LINC00578 RNU6-1116P EXTL3 CPED1 LMF1 NME1 SSPN RNU1-63P SNCA
NME1-NME2 BTG1 MGLL CASP2 TYW2 LINC01013 CLIP1 RNY1P8 TYR TRIM33 ETV3L UBL3 TXNRD2 SCRG1 PLSCR4 RN7SKP155 RNA5SP290 IFFO2 ITGB3 SAMTOR RHPN2 LINC01069 PSMD1 RN7SL322P AGXT2
PLCG1-AS1 PLCG1 MIR6871 MIR4779 NLGN1-AS1 TMEM51-AS2 RNA5SP433 ACTN4 SOX8 CRP IL1RAP MIR3142HG LINC02277 RNU7-138P LINC02010 SIN3B MIR489 COMT RNU6-1339P LINC02871 EIPR1 ATP8B2 CCDC47 RN7SL564P SNORD93
SPATA46 POU2F1 TFAP2A TFAP2A-AS1 LINC02214 FZD7 BTBD16 ZNF622 RNU6-996P PPP1CC PSAP MDH1B RNA5SP55 EXOSC10 NELFCD WDR86 NQO1 LINC01214 GEMIN5 CILK1 GJC1 KRTAP19-3 DKK3 ACP1 FASTKD2
IZUMO1R SH2D1A NECTIN3-AS1 OR1J2 ATL2 GHRH RPS24 MOB1B SGIP1 FNTA ADAM23 CDC50CP RNF122 GIGYF2 RNU4-13P HPS5 SPMIP5 BAHCC1 GTF2H1 TMEM242 HRG KCNAB1-AS1 MIR4729 DNER DGKE
ADGRD1-AS1 H2AC15 TYRP1 MYOZ1 RAB3GAP1 CAT RN7SKP253 ARK2N CYP19A1 NOL7 ITGB8 C1orf198 USP34 TMIGD1 BIK FABP7 SMPDL3A RNU6-1225P C2orf72 RNU4ATAC4P TMED10 MIR4716 LAP3 ZBTB17 PPP2R2A
IGFBP7-AS1 KIF3C MIR6071 RNU6-956P RN7SL516P SRSF2 RNU6-693P H2BC15 JARID2-AS1 MIR5584 RNU6-260P RNU1-38P RN7SL731P CD44-AS1 CLTRN TENT5B PHKA2 LGALS1 LINC02497 LDLRAD1 TTLL1 POLQ CFAP43 H1-6 RASL11B
ASCC2 TRAPPC12 RN7SL293P RN7SL535P ARNT2 MIR604 TNFRSF19 IGFBP7 H1-3 RNU7-190P WDR86-AS1 ABCC5 RNY4P20 CTNNAL1 NECTIN3 ZNF592 WAC-AS1 WAC SLC31A2 MTURN PCAT6 TMEM247 LINC02547 H2AJ KCTD20
IGSF3 MIR636 RNA5SP56 RAB15 PXT1 CPM BMP2K RC3H1 TNFRSF11A C12orf60 WBP11 PP2D1 NPHP3-AS1 BHLHE41 LINC01526 EPHB3 BIRC6-AS2 FGFBP3 LINC00557 DHRS13 ADAMTS14 SAAL1 XPNPEP1 XRCC5 RN7SL794P
LINC01758 RNU2-34P RNU6-42P COL21A1 RNU6-529P SH3YL1 PYGL LINC02574 TRPM2 SLC26A4-AS1 SLC26A4 MYRFL DDX42 SRRM1 ISM1-AS1 OR8K5 TLE4 RN7SKP224 LINC01344 MFSD11 PTRH2 RNU6-1127P SLC30A4 LINC01419 CENPN
ZNF362 PRAG1 DPM2 PHLDB2 LINC01077 OTOL1 KATNAL1 MEF2C-AS2 FRMD6-AS2 NPHP3 PRPS1L1 C9 NPHP3-ACAD11 ZP2 PROSER2 FBXO7 MYSM1 ERCC4 CXCL11 PRUNE2 CNDP2 VMP1 SHROOM3 NR2E3 ZNF438
PRMT2 RN7SL842P LAMB4 TNPO1-DT ZFYVE1 RTP1 ARHGEF16 KDM5B NARS2 IFIT2 CCDC163 DTNBP1 PPEF2 MIR4761 CEP57 NR5A1 MMACHC LRRC8D RIN3 IAH1 RNU7-134P TMEM213 ARHGEF38-IT1 ZNF394 HS1BP3-IT1
RNU6-1048P TSSK3 PRKCH METTL21A IFIT3 RN7SL215P JARID2 MRRF ARGFX CASC15 SDC3 CPVL RNU6-166P MIR378D2 RNU6ATAC14P RBM18 TRAV41 FAM76B ISG20 TBC1D22A-AS1 LIMS1 JAK2 ATP6V1H MIR4287 RN7SL329P
ZNF407-AS1 MIR548A1 ODAM IFT88 GCC2-AS1 POLR2G NTRK3-AS1 SETX IER5L COL14A1 PSMA5 TRAF3IP2-AS1 STXBP5L OR8U3 PDCL3 LINC01948 QPCT AQP10 TLR1 TLR6 LINC02111 TMC7 TCEANC GCM1 LZIC
RFFL LINC01742 MIR4520-1 NMNAT1 REV3L MIR3616 TLNRD1 MCF2L2 RNU6-264P LASP1 STK17A FAM135A TGIF1 RPS10-NUDT3 PLEK2 CLDN18 RNU6-858P MIR204 EWSAT1 OR6C6 RNU6-261P POLR3A LINC01030 RPS10 SPATA41
OTX1 ZNF407 LAPTM4A FETUB PANX1 MORN4 RNU7-107P RNU6-840P CTHRC1 RN7SL234P RIOX1 LINC02049 GJC3 PEX26 LYSMD2 TNP1 HABP4 ZNF326 FKBP5 TMOD2 RNU6-545P SLC2A8 ZNF789 DNAJC27 FCRLB
NIT2 EGR2 ABHD12 ATP6V0A4 H4C16 MIR5702 MDGA2 LINC01486 ZNF816-ZNF321P LINC01256 LINC01352 PRRC2C IRF2BPL RNA5SP238 CNPPD1 CADM3-AS1 ZNF816 C17orf67 RASEF P2RY14 STXBP6 URB1 ZNF419 KRTAP19-4 LINC01920
SORT1 NXNL1 NUP160 LINC02868 FRY-AS1 RNU6-1010P URB1-DT IER5 RNU6-1005P MIR6887 ATE1OSP ADCY2 CGN LINC00396 RNU6-366P LINC00165 ATP1A1-AS1 MED13L PARD6B TNKS2 TNKS2-DT SLC7A5 STEAP1B PHTF1 DNAJC27-AS1
RNU6-196P MIR3142 R3HDML RNU6-176P H4C3 GAB2 BBS9 FDFT1 SLC14A2 NES MIR4740 HAUS6 NOX5 NFIA-AS1 MIR635 IL6 MSRB2 RN7SL762P FGR RNU2-6P CACHD1 RNF43 PRKX SLC46A1 USF3
RN7SKP11 LINC01799 LINC01363 MORC3 MIR5694 TAOK3 VN1R1 RNA5SP277 RN7SL678P P2RY6 H2AZ1 RN7SL698P ATP1B3 ARPC1B ATP2C1 ATE1 KAT5 LINC01366 MIR3128 RNU6-990P MIR921 LINC01942 SCARNA2 RNU7-38P MIR561
LIPC LINC00163 MEAK7 AMN1 CACNA1D LINC02150 RNU4-60P JAG1 PIGA TXNDC12 YAE1 SLC44A3 BTF3L4 LINC01104 CTSZ CHIA DISC1 EID3 TBC1D23 LINC00184 LINC01928 RETREG2 MYRACL PI3 MTHFD1L
H4C6 SHISA7 RN7SKP217 DENND2D LINC00968 SLC2A12 TRIB1 PROM1 DAG1 MIR581 LINC02310 GKN2 RN7SL81P H2AC16 LINC01615 KIRREL1 RAB3B RNA5SP378 NOL12 LAMTOR5 RNA5SP21 H4C12 FBLN5 CELF2-AS1 RNU6-150P
SGCA RN7SL130P RNA5SP476 ANXA3 LINC01849 ATMIN PNLIPRP2 SEC31A FLOT2 TRAF4 LCP2 MIGA1 GTF2A1 S100B BCAS4 CAP1 ZKSCAN5 CLMAT3 CDH23 HS3ST2 ST3GAL5-AS1 THAP9-AS1 EFNA5 CD200 ADSL
DENND4B RN7SKP289 SHOC1 GSTA2 TAB3 ACTL6A LINC01255 ATIC C17orf100 NTRK3 MAP2 MACC1-AS1 TLR10 LINC00279 RN7SL751P MIR4654 FTMT ITGA10 MED31 THAP9 RN7SKP269 DCLRE1C GRIK2 C11orf58 C2orf80
EMC2 MIR4639 TECTB EVI5 SOX2-OT DNAJC19 SLC52A1 LINC00698 ST3GAL5 RNU6-390P ENAH NUMB DHX40 LINC00210 ATP1A1 RNA5SP130 BICRA LINC01995 ATP5MC2 RNU5E-4P USP6NL RNU6-440P SLC6A19 NRAV ABL1
RNU6ATAC35P
